NRG2 (Saccharomyces cerevisiae): relations recorded in curated interaction databases

NRG2 interacts with CCR4 (BioGRID) [PMID 29158339]; CCT8 (IntAct) [PMID 19536198]; NAB2 (BioGRID) [PMID 19840948]; SSA1 (IntAct) [PMID 19536198]; SSA2 (IntAct) [PMID 19536198].